# enterokinase deficiency

Organism: Homo sapiens
Source: Alliance of Genome Resources disease annotations
Evidence codes: IAGP association of genotype and phenotype

An intestinal disease characterized by early-onset failure to thrive, edema, hypoproteinemia, diarrhea and fat malabsorption that has material basis in homozygous or compound heterozygous mutation in the TMPRSS15 gene on chromosome 21q21.1.

Associated genes (1):
- TMPRSS15 (transmembrane serine protease 15): implicated, IAGP

Identifier: DOID:0111667
Synonyms: congenital enterokinase deficiency; congenital enteropathy due to enteropeptidase deficiency; deficiency of enteropeptidase; enteropeptidase deficiency; TMPRSS15-RELATED CONDITION; TMPRSS15-RELATED DISORDERS
Parent terms: is a autosomal recessive disease; is a intestinal disease; is a inherited metabolic disorder
